Organism: Schizosaccharomyces pombe
Source: PomBase single-locus phenotype annotations

Genes whose perturbation gives this phenotype (2):
- adf1 (cofilin): adf1-M3 (amino_acid_mutation, Not assayed or wild type, microscopy) PMID:22024167; adf1-M2 (amino_acid_mutation, Not assayed or wild type, microscopy) PMID:22024167
- myp2 (Myo3-like myosin II heavy chain myp2): myo3::ura4+ (disruption, Not assayed or wild type, cell growth assay) PMID:9459302

Phenotype: swollen vegetative cell with normal cell length
A cell phenotype observed in the vegetative growth phase of the life cycle in which a cell is normal length but has a larger volume than normal.
Identifier: FYPO:0005475
Synonyms: normal length cell with increased cell volume; swollen cell with normal cell length during vegetative growth; swollen, normal length vegetative cell
Parent terms: is a swollen vegetative cell; is a normal vegetative cell length
